# NO-11

Organism: Homo sapiens
Source: Harmonizome dataset COSMIC Cell Line Gene Mutation Profiles
Set type: cell line
Association: gene-cell line associations by mutation of gene in cell line
Measurement: gene mutation by data aggregation

Genes (497):
AACS, ABCA12, ABCC11, ABCC12, ABCC9, ABHD6, ACAD10, ACADVL, ACOT6, ACOXL, ACSL6, ACTL7A, ACTR1B, ADAMTS7, ADCY4, ADCY5, ADGRE5, ADGRG4, ADGRV1, ADRB2, AFF1, AHNAK2, ALDH1B1, AMD1, ANAPC2,
ANAPC7, ANKRD55, ANO4, AP1G1, AP3D1, APLP1, APOBEC3D, ARB2A, ARHGAP21, ARSF, ATP1A2, ATP2B2, ATP8B4, ATXN7L3, AURKAIP1, BACE2, BIRC6, BLMH, BMX, BOD1L1, BPIFA1, BRI3BP, CACNA1D, CACNA1G, CACNA1I,
CACNG7, CADM1, CALCR, CAMKK2, CARD11, CARD16, CARMIL2, CARS2, CCDC148, CCDC163, CCDC180, CCDC74A, CCDC74B, CCDC78, CCNP, CD99L2, CDC37, CDCA2, CDH4, CDH9, CDKL4, CEMIP, CEP112, CFTR, CHCHD5,
CHD4, CHD7, CHM, CHRNB2, CLCC1, CLEC18B, CLRN2, CLSTN3, CMTM8, CNOT1, COL11A2, COL19A1, COL6A2, COX11, CPAMD8, CROCC, CRTC1, CSK, CSNK1G2, CTBP2, CTCFL, CTTN, CYP4B1, DCBLD1, DCHS1,
DCHS2, DDX51, DHX58, DKKL1, DNAH6, DNAH9, DNAJA3, DNM2, DRG2, DSEL, DST, DVL1, DYSF, EFHB, EHD1, ELP1, EME2, EP300, EPHA5, ERCC6, ERI1, ETHE1, EXOG, EXOSC3, EYS,
F5, FAAH, FAF2, FAM47E, FARSB, FBN3, FBXW4, FEM1A, FER1L6, FFAR4, FGD2, FGD3, FGFRL1, FOXJ2, FRG1, FRMD7, GABBR2, GABRA3, GALNT7, GART, GBP5, GCAT, GCKR, GDA, GDF10,
GLB1L2, GNLY, GP1BA, GPAM, GPATCH4, GPR4, GPRASP2, GPRASP3, GPRIN3, GRAMD1B, GRIA4, GRM5, GSN, GTF2E1, H2AC15, H3-3B, HARS1, HCLS1, HEMGN, HEPH, HINFP, HLA-DQB1, HLF, HMCN1, HPS3,
HSF4, HSPA1L, HUWE1, HYDIN, ICAM5, IDUA, IER5, IFNA1, IFT57, IGSF11, IL12RB1, IL18, INTS9, ITCH, ITGA1, ITPR1, ITSN2, IZUMO1, JAKMIP2, KALRN, KCNK7, KDM3B, KDM4C, KHSRP, KIDINS220,
KIF20B, KIR2DL3, KIR3DL2, KLHL23, KLRC1, KMT2A, KMT2D, KRTAP10-12, KRTAP10-5, KRTAP9-4, LAMA2, LAMA5, LAMC3, LAMTOR5, LCT, LDB1, LDHD, LILRA4, LIM2, LMTK3, LMX1A, LRCH2, LRCH3, LRP1, LRP12,
LRRK1, LTN1, LYST, MAGEC1, MAGOHB, MAN2B1, MARCO, MAST3, MDN1, MED24, MICALL2, MIGA1, MIS12, MOCS1, MRC2, MRS2, MSLNL, MTA1, MTHFD2, MUC16, MUC21, MUC5AC, MUC5B, MX2, MYH3,
MYLK, MYLK3, MYO18A, MYO1D, MYOM1, NACA, NALCN, NASP, NCAM1, NEB, NEK3, NEURL4, NIFK, NINL, NKG7, NLRC5, NLRP10, NLRP2, NOD2, NOL10, NOL8, NOS2, NPHP1, NPIPB15, NTHL1,
NUP210, NUP42, NXNL1, OR10G9, OR10P1, OR1E2, OR2S2, OR4C16, OR4D5, OR51B4, OR56B4, OR5C1, OR8U1, OVCH1, P3H1, PABPC4, PAN2, PAXIP1, PCBP4, PCCA, PCDH12, PCDH9, PCDHA3, PCDHB15, PCDHB7,
PCNX1, PDCD11, PGA4, PGA5, PHF3, PIGO, PKDREJ, PLD3, PLEKHA4, PLEKHG4B, PLPP3, PLPPR5, POLRMT, PON2, POU2F2, PPM1N, PPP1R3A, PPP2R3A, PPP6R2, PRC1, PRCC, PRDM4, PREX1, PRPF4, PRPF40A,
PRPF8, PRR14L, PRRC2A, PRRC2C, PRSS55, PSAPL1, PTEN, PTGS1, PTPRJ, PWWP3B, PXDN, PXN, PYGO1, PZP, RABGGTB, RAD17, RAD21L1, RAD54L, RARB, RASAL3, RB1, RBM12B, RBM28, REG3A, RETSAT,
RGN, RNF113A, ROBO2, RPS21, RRBP1, RRP7A, RSPO2, RTEL1, RTN3, RTN4, RTTN, RUSC2, RYR1, SAFB, SALL2, SAMHD1, SCAMP3, SCIN, SCLY, SCN1A, SEC16A, SEC16B, SEC23IP, SEMA3F, SEMA5A,
SEMG1, SENP1, SERPINB5, SF3B2, SF3B3, SGCG, SGMS1, SGO2, SH2B1, SH3BP4, SHCBP1, SHROOM3, SIGLEC7, SIK3, SIX4, SLC12A1, SLC12A2, SLC1A4, SLC1A6, SLC22A16, SLC22A8, SLC26A4, SLC29A2, SLC36A1, SLC41A3,
SLC44A5, SLCO1B1, SLCO1B7, SLCO2B1, SLITRK4, SMPDL3A, SNAPC4, SNX13, SORCS2, SPAG1, SPANXN3, SPATA31A6, SPECC1, SPEG, SPG11, SRBD1, SRCAP, SRPX2, SRSF5, SST, SSX5, STAB2, STARD3, STK32B, SWT1,
SYCP3, TAAR6, TARBP2, TCEAL7, TCF3, TDRD12, TDRD5, TFF3, THBS2, TMC4, TMPRSS6, TMTC4, TOX4, TP53, TRIM14, TRIM62, TRIP12, TRPA1, TRPM6, TRPV4, TSEN54, TSGA13, TSNAXIP1, TST, TTBK1,
TTC31, TTN, TUBB2B, TXNDC5, TYW5, UBA6, UBXN11, UGT2A1, USP37, VIPR2, VSIG1, VWA3A, VWF, WDFY4, WDR36, WDR44, WDR76, WDR87, WFS1, WIPI2, WNK1, WRN, YARS2, YBX3, YTHDF2,
ZBTB32, ZCCHC12, ZEB2, ZFAT, ZFP90, ZNF181, ZNF394, ZNF436, ZNF473, ZNF483, ZNF487, ZNF492, ZNF549, ZNF573, ZNF611, ZNF627, ZNF786, ZNF839, ZNF98, ZNF99, ZSCAN10, ZSWIM8
